Organism: Bos taurus
Source: Gene Ontology annotations
Aspect: cellular component
Evidence codes: IBA biological aspect of ancestor; IEA electronic annotation; ISS sequence or structural similarity

Genes annotated directly (8):
- CFAP300 (cilia and flagella associated protein 300): located in, ISS
- CCDC40 (coiled-coil domain 40 molecular ruler complex subunit): is active in, IEA
- CABS1 (calcium binding protein, spermatid associated 1): located in, ISS; IEA
- IFT46 (intraflagellar transport 46): located in, IEA | is active in, IBA
- CFAP206 (cilia and flagella associated protein 206): located in, ISS
- SCNN1A (sodium channel epithelial 1 subunit alpha): located in, ISS; IEA
- SORD (sorbitol dehydrogenase): located in, ISS; IEA
- ADCY10 (adenylate cyclase 10): colocalizes with, IEA

Genes annotated directly: located in, IEA (78):
ACTA2, ACTL7A, AK9, AKAP3, AKAP4, ASB14, BBS1, BBS2, BBS4, CBY1, CCDC181, CCDC42, CEP89, CFAP251, CFAP36, CFAP45, CIBAR1, CLXN, DAAM1, DCDC2C, DLD, DNAAF11, DNAAF19, DNAH1, DNAH11,
DNAH12, DNAH14, DNAH2, DNAH3, DNAH5, DNAH6, DNAH7, DNAH8, DNAH9, DNAI4, DRC2, DYNC2H1, EFCAB6, FSCB, G3N118, GARIN2, GLI2, HIF1A, IFT20, IFT27, IFT88, INTU, IRGC, LRRC46, LYZL4,
LYZL6, MKKS, MORN5, NPHP1, ODF1, ODF2, PAFAH1B1, PKD1, RSPH1, RSPH10B, SAXO1, SEPTIN10, SEPTIN12, SEPTIN2, SEPTIN6, SEPTIN7, SLC9C1, SPA17, SPAG6, SPATA19, SPATA6, SPEF1, STARD10, TPPP2, TSSK3,
TSSK4, TTLL1, WDR19

Genes annotated directly: is active in, IBA | located in, IEA (4):
- DRC7 (dynein regulatory complex subunit 7)
- IQUB (IQ motif and ubiquitin domain containing)
- ROPN1 (rhophilin associated tail protein 1)
- ROPN1L (rhophilin associated tail protein 1 like)

Genes annotated directly: is active in, IBA (4):
- ARL13A (ADP ribosylation factor like GTPase 13A)
- CFAP161 (cilia and flagella associated protein 161)
- CFAP70 (cilia and flagella associated protein 70)
- MNS1 (meiosis specific nuclear structural 1)

Genes annotated directly: located in, IEA; ISS (4):
- DRC9 (dynein regulatory complex subunit 9)
- TSSK1 (testis specific serine kinase 1)
- ANXA1 (annexin A1)
- DRC4 (dynein regulatory complex subunit 4)

Further genes annotated to more specific terms (138):
- SPAG8 (sperm associated antigen 8)
- CFAP69 (cilia and flagella associated protein 69)
- TSSK6 (testis specific serine kinase 6)
- AK7 (adenylate kinase 7)
- RPGR (retinitis pigmentosa GTPase regulator)
- DNAI1 (dynein axonemal intermediate chain 1)
- CCDC34 (coiled-coil domain containing 34)
- DEFB1 (beta-defensin 1)
- SLC26A8 (solute carrier family 26 member 8)
- ATP1A4 (ATPase Na+/K+ transporting subunit alpha 4)
- CATSPER2 (cation channel sperm associated 2)
- SPMIP11 (sperm microtubule inner protein 11)
- WBP2NL (WBP2 N-terminal like)
- RHO (rhodopsin)
- CCDC146 (coiled-coil domain containing 146)
- CFAP77 (cilia and flagella associated protein 77)
- SPAG16 (sperm associated antigen 16)
- TUBB (tubulin beta class I)
- TEKT2 (tektin 2)
- CALM2 (calmodulin 2)
- TUBB1 (tubulin beta 1 class VI)
- CFAP58 (cilia and flagella associated protein 58)
- ODAD4 (outer dynein arm docking complex subunit 4)
- CFAP221 (cilia and flagella associated protein 221)
- ATP1B3 (ATPase Na+/K+ transporting subunit beta 3)
- TCP11 (t-complex 11)
- TEKTIP1 (tektin bundle interacting protein 1)
- SLC9B2 (solute carrier family 9 member B2)
- FSIP2 (fibrous sheath interacting protein 2)
- RSPH9 (radial spoke head component 9)
- SPEF2 (sperm flagellar 2)
- LOC516442 (patched domain-containing protein 3)
- CFAP43 (cilia and flagella associated protein 43)
- DRC8 (dynein regulatory complex subunit 8)
- TUBB3 (tubulin beta 3 class III)
- CETN2 (centrin 2)
- NME5 (NME/NM23 family member 5)
- LDHC (lactate dehydrogenase C)
- DYNLT4 (dynein light chain Tctex-type 4)
- TTLL8 (tubulin tyrosine ligase like 8)
- ENKUR (enkurin, TRPC channel interacting protein)
- EFHB (EF-hand domain family member B)
- CATSPER4 (cation channel sperm associated 4)
- CATSPERD (cation channel sperm associated auxiliary subunit delta)
- CATSPERT (catsper channel auxiliary subunit tau)
- CATSPERH (catsper channel auxiliary subunit eta)
- LRRC23 (leucine rich repeat containing 23)
- GABARAP (GABA type A receptor-associated protein)
- TEKT1 (tektin 1)
- CFAP52 (cilia and flagella associated protein 52)
- TUBA1A (tubulin, alpha 1a)
- SEPTIN4 (septin 4)
- TEKT4 (tektin 4)
- TUBB4B (tubulin beta 4B class IVb)
- GK2 (glycerol kinase 2)
- CETN1 (centrin 1)
- RIBC2 (RIB43A domain with coiled-coils 2)
- TEKT5 (tektin 5)
- CIMIP2C (ciliary microtubule inner protein 2C)
- SAXO4 (stabilizer of axonemal microtubules 4)
- CATSPER1 (cation channel sperm associated 1)
- SPMIP10 (sperm microtubule inner protein 10)
- TOMM20 (translocase of outer mitochondrial membrane 20)
- CIMAP1A (ciliary microtubule associated protein 1A)
- VDAC2 (voltage dependent anion channel 2)
- LOC522334 (T-complex protein 11 X-linked protein 2)
- SPACA3 (sperm acrosome associated 3)
- HYAL3 (hyaluronidase 3)
- ATP2B4 (ATPase plasma membrane Ca2+ transporting 4)
- CFAP53 (cilia and flagella associated protein 53)
- KIF9 (kinesin family member 9)
- CFAP141 (cilia and flagella associated protein 141)
- CFAP107 (cilia and flagella associated protein 107)
- C15H11orf42 (chromosome 15 C11orf42 homolog)
- CFAP90 (cilia and flagella associated protein 90)
- ADAM32 (ADAM metallopeptidase domain 32)
- TACR3 (tachykinin receptor 3)
- SLC26A3 (solute carrier family 26 member 3)
- DNAI2 (dynein axonemal intermediate chain 2)
- PIERCE2 (piercer of microtubule wall 2)
- CFAP95 (cilia and flagella associated protein 95)
- ADGB (androglobin)
- EFHC1 (EF-hand domain containing 1)
- RAP1A (RAP1A, member of RAS oncogene family)
- EFCAB9 (EF-hand calcium binding domain 9)
- SPACA5 (sperm acrosome associated 5)
- ZMYND12 (zinc finger MYND-type containing 12)
- RIBC1 (RIB43A domain with coiled-coils 1)
- CFAP126 (cilia and flagella associated protein 126)
- PSMA6 (proteasome 20S subunit alpha 6)
- CFAP68 (cilia and flagella associated protein 68)
- PMFBP1 (polyamine modulated factor 1 binding protein 1)
- CROCC (ciliary rootlet coiled-coil, rootletin)
- PRKACA (protein kinase cAMP-activated catalytic subunit alpha)
- IFT81 (intraflagellar transport 81)
- CFAP144 (cilia and flagella associated protein 144)
- EFHC2 (EF-hand domain containing 2)
- CATSPER3 (cation channel sperm associated 3)
- KIF2A (kinesin family member 2A)
- SPATA7 (spermatogenesis associated 7)
- HVCN1 (hydrogen voltage gated channel 1)
- CFAP57 (cilia and flagella associated protein 57)
- TEKT3 (tektin 3)
- VPS13A (vacuolar protein sorting 13 homolog A)
- NHERF1 (NHERF family PDZ scaffold protein 1)
- SPACA9 (sperm acrosome associated 9)
- PACRG (parkin coregulated)
- RSPH6A (radial spoke head 6 homolog A)
- SPMIP6 (sperm microtubule inner protein 6)
- CLPSL2 (colipase like 2)
- CFAP210 (cilia and flagella associated protein 210)
- CFAP61 (cilia and flagella associated protein 61)
- CIMIP2A (ciliary microtubule inner protein 2A)
- TEKTL1 (tektin like 1)
- IL4I1 (interleukin 4 induced 1)
- SPMIP8 (sperm microtubule inner protein 8)
- CFAP276 (cilia and flagella associated protein 276)
- CFAP20 (cilia and flagella associated protein 20)
- TACR1 (tachykinin receptor 1)
- PIERCE1 (piercer of microtubule wall 1)
- IFT172 (intraflagellar transport 172)
- ABHD2 (abhydrolase domain containing 2, acylglycerol lipase)
- DRC3 (dynein regulatory complex subunit 3)
- CCDC172 (coiled-coil domain containing 172)
- SPMIP9 (sperm microtubule inner protein 9)
- RSPH3 (radial spoke head 3)
- TUBB4A (tubulin beta 4A class IVa)
- AK8 (adenylate kinase 8)
- TCTE1 (t-complex-associated-testis-expressed 1)
- CATSPERE (catsper channel auxiliary subunit epsilon)
- CABYR (calcium binding tyrosine phosphorylation regulated)
- TTC29 (tetratricopeptide repeat domain 29)
- CATSPERG (cation channel sperm associated auxiliary subunit gamma)
- CUL3 (cullin 3)
- TACR2 (tachykinin receptor 2)
- SEH1L (SEH1 like nucleoporin)
- NME7 (NME/NM23 family member 7)
- NME8 (NME/NM23 family member 8)

GO term: motile cilium
A cilium which may have a variable arrangement of axonemal microtubules and also contains molecular motors. It may beat with a whip-like pattern that promotes cell motility or transport of fluids and other cells across a cell surface, such as on epithelial cells that line the lumenal ducts of various tissues; or they may display a distinct twirling motion that directs fluid flow asymmetrically across the cellular surface to affect asymmetric body plan organization. Motile cilia can be found in single as well as multiple copies per cell.
Identifier: GO:0031514
Synonyms: motile cilia
Parent terms: is a cilium
Child terms with annotated genes: 9+0 motile cilium (5); 9+2 motile cilium (190)
